Organism: Homo sapiens
Source: Orphanet rare diseases and associated genes

Associated genes (1):
- MAPT (microtubule associated protein tau): major susceptibility factor

Disease: Progressive supranuclear palsy-pure akinesia with gait freezing syndrome
An atypical variant of progressive supranuclear palsy (PSP), a rare late-onset neurodegenerative disease, characterized by progressive freezing of gait, speech and writing early in the disease course. Later, axial rigidity, and facial immobility can occur, and supranuclear downgaze paresis may emerge after a decade. Neuropathological characteristics include tau pathology and neuronal loss in specific brain areas, especially in the globus pallidus, subthalamic nucleus, and substantia nigra. The tau pathology is less widespread compared to the other PSP sub-types.
Identifier: ORPHA:240094
Parent terms: is a Atypical progressive supranuclear palsy syndrome
